Organism: Drosophila melanogaster
Source: FlyBase phenotype annotations (phenotypic class, or the anatomical structure affected)

Genes whose perturbation gives this phenotype (10):
- eve (even skipped): eve<1> PMID:10375513
- wg (wingless): wg<l-12> PMID:9621428
- vn (vein): vn<L6> (precursor) PMID:10349622; vn<10567> (precursor) PMID:10349622
- insc (inscuteable): insc<P49> PMID:9450926
- spi (spitz): spi<1> PMID:9570772; spi<1> PMID:10375513
- Egfr (Epidermal growth factor receptor): Egfr<f1> PMID:9570772
- N (Notch): N<icd.hs> PMID:9739121
- htl (heartless): htl<80> PMID:9187139
- numb (numb): numb<S52F> PMID:16139215; numb<3> PMID:9450926; numb<unspecified> PMID:9739121; 4 more
- rho (rhomboid): rho<7M43> PMID:9570772

Phenotype: muscle cell of abdominal 6 dorsal acute muscle 1
Any muscle cell (FBbt:00005074) that is part of some abdominal 6 dorsal acute muscle 1 (FBbt:00058672).
Identifier: FBbt:00000865
Synonyms: A6 DA1 cell
Parent terms: is a muscle cell of A1-7 dorsal acute muscle 1; is a abdominal 6 dorsal acute muscle cell; part of abdominal 6 dorsal acute muscle 1
